Transcription factor: THAP8 (THAP domain containing 8)
Species: Homo sapiens
Database: ChEA3 tissue library, lung
Content: genes co-expressed with the factor in samples of this tissue

Co-expressed genes (300):
TSSC4, UQCRFS1P1, METTL23, LSM10, ABT1, ZNF296, EMC6, TPI1, DTNBP1, IMP3, CDK5, WDR18, ADA, TBCC, SLC61A1, TMEM208, CDK2AP2, NCBP2AS2, CUTC, ATPAF2, FAM174C, MIF, MRPL44, RNF113A, NDUFA12,
EXOSC5, TAF9, COPE, BOLA1, SDHAF1, LDHA, POP7, TRIAP1, ELP5, TRAPPC6A, ETHE1, TBCB, RPP25L, TECR, SCAND1, TRAF2, ZNF581, CLPP, MAD2L2, BLOC1S4, CLIC1, FARSA, NDUFB8, TMEM11, TMEM147,
MRPL10, DUSP11, UQCRFS1, NOSIP, RCE1, MED10, SDHB, DCPS, SLC25A11, PSMD8, SMIM29, NDUFB10, SNAPC2, GTF3A, AKR7A2, ANTKMT, UXT, EMC9, LCMT1, CCDC124, EXOSC4, DGUOK, PRELID1, POLE4, NUDT1,
CCDC12, NGDN, UBL7, LMAN2, PDCL3, UTP18, POLR1H, GPKOW, LSM4, TMED1, AURKAIP1, MRPL55, MRPS26, TUSC2, NDUFB11, COQ5, MRM3, DNPH1, TMEM216, AIP, MAF1, NDUFS8, NDUFA11, COMMD5, LAMTOR5,
UQCC4, HSPE1-MOB4, DGCR6L, GS1-124K5.12, PSMC4, NEIL2, TCTN3, NTMT1, KRT10, NAA10, C11orf98, ECH1, SSNA1, SGF29, SPHK2, DOHH, IDH3G, COMMD3-BMI1, PSMG1, MRPS6, MAD1L1, LAMTOR2, PAXX, RPS19BP1, SNRPD2,
CCDC167, MRPL43, NDUFV2, CPNE1, SDF2L1, MDH2, ANAPC10, HINT2, ATRAID, ATP6V0E2, NHP2, EIF4EBP1, FDX2, GEMIN7, MRPS12, MVB12A, PRELID1P1, SNRNP25, DUSP23, MAMSTR, NOP10, MRPL34, BABAM1, NFU1, MYDGF,
CSNK2B, COA4, NUDT16L1, TMEM126A, EMC7, NXT1, PREB, PUF60, SAP30BP, PBDC1, TMEM179B, GMPPA, CHIC2, TTC1, UQCC6, OXLD1, ATG3, AK6, ZBED8L, CISD2, CMC4, SF3B5, PQBP1, GPI, RTL8A,
BYSL, LAGE3, CHST7, HIGD2A, ATP5F1D, ZNF830, FLYWCH2, MAIP1, GORASP2, RPP21, COX6A1, IDH3B, CREB3, SIVA1, PSMB3, YDJC, ACOT2, MPG, RP9P, SURF2, PEX16, ZGPAT, CLP1, PSMD13, MRPL17,
MRPS34, PPP1CA, SURF1, NAXE, NDUFS3, SELENOH, PPIAL4D, EIF3K, FAM162A, PET117, GRPEL1, RAB5IF, CUEDC2, ZNHIT2, GLRX2, MDH1, PDCD2L, PSMB6, ZNRD2, FBXL15, ZNF593, AATF, UBIAD1, PDE6D, DRG1,
PWP1, ZNF622, RNF126, BRMS1, RP11-651P23.4, NR2C2AP, CDC26, SPCS2P4, ZNF511, C14orf119, MLST8, MRPL39, ACOT1, PEPD, GRWD1, RPA2, NUDT2, ZNF408, PLEKHF1, FASTK, PHOSPHO2, TGDS, SNRNP27, PRR13, NOC4L,
JOSD2, PSMA5, CA5BP1, CUTA, TTC9C, TSG101, DDX49, BCKDHA, ALG5, MED19, SEPHS2, PDRG1, DCXR, RNF34, PSMA7, MPV17, TMUB1, ALDOA, VPS25, DHPS, NOL7, NUDT18, TP53RK, PFN1, DECR2,
MRPL41, BUD31, LENG1, METTL5, WDR54, YIF1A, MRPL21, FLAD1, STYXL1, SPR, MAP2K5, ARL16, PREP, ZNF174, ALG12, AUH, HAUS7, AC002398.9, ABHD15, PSMB2, PAM16, MRPL27, APRT, RP11-577H5.5, FAM50A
